nuclear-transcribed mRNA catabolic process, deadenylation-dependent decay (GO:0000288)
Danio rerio, FishEnrichr library GO Biological Process 2018

Set type: genes annotated to a Gene Ontology biological process

Genes (20):
- cnot1 (CCR4-NOT transcription complex, subunit 1)
- cnot7 (CCR4-NOT transcription complex, subunit 7)
- cnot8 (CCR4-NOT transcription complex, subunit 8)
- dcp1a (decapping mRNA 1A)
- dcp1b (decapping mRNA 1B)
- dcp2 (decapping mRNA 2)
- dcps (decapping enzyme, scavenger)
- exosc2 (exosome component 2)
- exosc3 (exosome component 3)
- exosc7 (exosome component 7)
- exosc8 (exosome component 8)
- exosc9 (exosome component 9)
- lsm1 (LSM1, U6 small nuclear RNA associated)
- pan2 (poly(A) specific ribonuclease subunit PAN2)
- pan3 (poly(A) specific ribonuclease subunit PAN3)
- parn (poly(A)-specific ribonuclease (deadenylation nuclease))
- patl1 (PAT1 homolog 1, processing body mRNA decay factor)
- polr2d (RNA polymerase II subunit D)
- samd4a (sterile alpha motif domain containing 4A)
- si:ch211-103b1
